Organism: Gallus gallus
Source: Gene Ontology annotations
Aspect: molecular function
Evidence codes: IBA biological aspect of ancestor

Genes annotated directly (2):
- GNA13 (G protein subunit alpha 13): enables, IBA
- GNA12 (G protein subunit alpha 12): enables, IBA

GO term: D5 dopamine receptor binding
Binding to a D5 dopamine receptor.
Identifier: GO:0031752
Synonyms: D1B dopamine receptor binding
Parent terms: is a dopamine receptor binding
